Relations of Homo sapiens CRIPTO in curated interaction databases, through Pathway Commons

CRIPTO interacts with ACVR1 (BioGRID) [PMID 28126904]; ACVR1B (BioGRID/HPRD) [PMID 11909953, 28126904]; ACVR2A (BioGRID) [PMID 28126904]; ACVR2B (BioGRID) [PMID 28126904]; ADAM21 (BioGRID) [PMID 33961781]; ADAM9 (BioGRID) [PMID 33961781]; ADAMTS7 (BioGRID) [PMID 33961781]; AIP (IntAct/BioGRID) [PMID 26186194, 28514442, 33961781]; ANG (IntAct/BioGRID/HPRD) [PMID 16169070]; AP2S1 (IntAct/BioGRID) [PMID 21988832]; ARMC8 (IntAct/BioGRID) [PMID 26186194, 28514442, 33961781]; ATRN (BioGRID) [PMID 33961781]; BAG6 (IntAct/BioGRID/HPRD) [PMID 16169070]; BMP4 (BioGRID) [PMID 28126904]; BMP6 (BioGRID) [PMID 28126904]; BMP7 (BioGRID) [PMID 28126904]; BMPR1A (BioGRID) [PMID 28126904]; BMPR2 (BioGRID) [PMID 28126904]; CHST14 (BioGRID) [PMID 33961781]; COA7 (BioGRID) [PMID 33961781]; COPS6 (IntAct/BioGRID/HPRD) [PMID 16169070]; ECE1 (BioGRID) [PMID 33961781]; FARSA (IntAct/BioGRID) [PMID 21988832]; FBLN1 (IntAct/BioGRID) [PMID 21988832]; FBXO45 (BioGRID) [PMID 33961781].
CRIPTO interacts with FGFR4 (BioGRID) [PMID 33961781]; FUT11 (BioGRID) [PMID 33961781]; GALNS (IntAct/BioGRID) [PMID 28514442]; GALNT18 (IntAct/BioGRID) [PMID 28514442, 33961781]; GANAB (BioGRID) [PMID 33961781]; GDF11 (IntAct/BioGRID) [PMID 28514442]; GDF3 (BioGRID) [PMID 28126904]; GDF9 (IntAct/BioGRID/HPRD) [PMID 16169070]; GID4 (IntAct/BioGRID) [PMID 26186194, 28514442, 33961781]; GID8 (IntAct/BioGRID) [PMID 26186194, 28514442, 33961781]; GPC1 (IntAct) [PMID 19013461]; HLA-A (IntAct) [PMID 28514442]; IL18 (IntAct/BioGRID) [PMID 28514442, 33961781]; INHBB (BioGRID) [PMID 28126904]; LOXL2 (BioGRID) [PMID 33961781]; LRFN3 (IntAct/BioGRID) [PMID 28514442, 33961781]; LRIF1 (BioGRID/HPRD) [PMID 16169070]; MAEA (IntAct/BioGRID) [PMID 26186194, 28514442, 33961781]; MEGF8 (BioGRID) [PMID 33961781]; METRNL (BioGRID) [PMID 33961781]; MKLN1 (IntAct/BioGRID) [PMID 26186194, 28514442, 33961781]; MXD4 (HPRD) [PMID 11485994]; MYCBP2 (IntAct/BioGRID) [PMID 26186194, 28514442, 33961781]; NEU1 (BioGRID) [PMID 33961781]; NODAL (BioGRID) [PMID 28126904].
CRIPTO interacts with PCSK9 (BioGRID) [PMID 33961781]; PLXNA1 (BioGRID) [PMID 33961781]; POGLUT3 (BioGRID) [PMID 33961781]; RANBP10 (IntAct/BioGRID) [PMID 26186194, 28514442, 33961781]; RANBP9 (BioGRID) [PMID 26186194, 33961781]; RIF1 (IntAct) [PMID 16169070]; RMND5A (IntAct/BioGRID) [PMID 26186194, 28514442, 33961781]; RMND5B (IntAct/BioGRID) [PMID 28514442, 33961781]; SEMA3B (BioGRID) [PMID 33961781]; SIL1 (IntAct/BioGRID) [PMID 28514442, 33961781]; SPRYD3 (BioGRID) [PMID 33961781]; TCEAL9 (BioGRID) [PMID 26186194]; TGFBR2 (BioGRID) [PMID 28126904]; TMEM132A (BioGRID) [PMID 33961781]; UBR1 (BioGRID) [PMID 33961781]; UBR2 (BioGRID) [PMID 33961781]; VCAN (BioGRID) [PMID 33961781]; WDR26 (IntAct/BioGRID) [PMID 26186194, 28514442, 33961781]; YPEL5 (BioGRID) [PMID 26186194]; ZMYND19 (IntAct/BioGRID) [PMID 26186194, 28514442, 33961781].